GO term: mitochondrial fusion
Species: Bos taurus
Database: Gene Ontology annotations
Description: Merging of two or more mitochondria within a cell to form a single compartment.
Identifier: GO:0008053
Synonyms: mitochondrion fusion
Parent terms: is a mitochondrion organization; is a organelle fusion
Child terms with annotated genes: stress-induced mitochondrial fusion (2); mitochondrial inner membrane fusion (1)
Aspect: biological process
Evidence codes: IBA biological aspect of ancestor; IEA electronic annotation; ISS sequence or structural similarity

Genes annotated directly (11):
- BAX (BCL2 associated X, apoptosis regulator): involved in, ISS; IBA
- BCL2A1 (BCL2 related protein A1): involved in, IBA
- GDAP1 (ganglioside induced differentiation associated protein 1): involved in, IBA; IEA
- MFN1 (mitofusin 1): involved in, IEA; IBA
- MFN2 (mitofusin 2): involved in, IEA; IBA
- MIGA1 (mitoguardin 1): involved in, IEA
- MIGA2 (mitoguardin 2): involved in, IEA; ISS; IBA
- PLD6 (phospholipase D family member 6): involved in, ISS
- RCC1L (RCC1 like): involved in, IBA; IEA
- SIRT3 (sirtuin 3): involved in, IEA
- THG1L (tRNA-histidine guanylyltransferase 1 like): involved in, IEA

Further genes annotated to more specific terms (2):
MIMS1, STOML2
